microRNA set: LARP6
Species: Homo sapiens
Database: miEAA, NPInter mature

microRNAs (17):
hsa-miR-126-3p hsa-miR-1293 hsa-miR-1306-3p hsa-miR-133a-3p hsa-miR-133b hsa-miR-4307 hsa-miR-514a-3p hsa-miR-514b-3p hsa-miR-542-3p hsa-miR-552-3p hsa-miR-579-3p hsa-miR-609 hsa-miR-656-3p hsa-miR-664a-3p hsa-miR-744-3p hsa-miR-876-3p hsa-miR-944
